MP:0005463 abnormal CD4-positive, alpha-beta T cell physiology
Mus musculus, Enrichr library MGI Mammalian Phenotype 2017

Set type: genes associated with a phenotype

Genes (56):
Ackr4 Aire Bhlhe40 Cacnb3 Cacnb4 Ccr6 Cd22 Cd247 Cd27 Cd4 Cd44 Cd59a Cd83 Cd84 Ciita Fcer1g Foxp3 Fyn Gadd45b Havcr1 HLA-DQB1 HLA-E Hsh2d Ier3 Ifnar2
Ighm Il12b Il2 Il23a Il6ra Il7r Inpp5d Map2k3 Mir155 Mmp3 Nfatc2 Nfkb1 Nme2 Plxna1 Ppia Ppp3cb Prkcq Prkd2 Ptpn13 Rel Rnf128 Rras2 Sema4a Slamf1 Sphk2
Stk4 Tbx21 Tnf Trim30a Vav1 Zbtb7b
